# regulation of renal water transport

Organism: Drosophila melanogaster
Source: Gene Ontology annotations
Aspect: biological process
Evidence codes: IMP mutant phenotype

Any process that modulates the frequency, rate or extent of renal water transport.

Genes annotated directly (1):
- pHCl-2 (pH-sensitive chloride channel 2): involved in, IMP PMID:27358471

Identifier: GO:2001151
Parent terms: is a regulation of body fluid levels; is a regulation of transport; is a regulation of renal system process
Regulates: regulates renal water transport
